KRTAP1-1 (Homo sapiens): relations recorded in curated interaction databases

KRTAP1-1 interacts with ADAM12 (IntAct/BioGRID) [PMID 32296183]; ADAMTSL3 (IntAct/BioGRID) [PMID 32296183]; ADAMTSL4 (IntAct/BioGRID) [PMID 32296183]; AGXT (IntAct/BioGRID) [PMID 32296183]; AKR7A3 (IntAct/BioGRID) [PMID 32296183]; ALDH3B1 (IntAct/BioGRID) [PMID 32296183]; ALPP (IntAct/BioGRID) [PMID 32296183]; AQP1 (IntAct/BioGRID) [PMID 32296183]; ASPSCR1 (IntAct/BioGRID) [PMID 32296183]; ATG9A (IntAct/BioGRID) [PMID 32296183]; BCAM (IntAct/BioGRID) [PMID 32296183]; C10orf62 (IntAct/BioGRID) [PMID 32296183]; C11orf87 (IntAct/BioGRID) [PMID 32296183]; C19orf38 (IntAct/BioGRID) [PMID 32296183]; CAMK2B (IntAct/BioGRID) [PMID 32296183]; CATIP (IntAct/BioGRID) [PMID 32296183]; CATSPER1 (IntAct/BioGRID) [PMID 32296183]; CD300LG (IntAct/BioGRID) [PMID 32296183]; CERK (IntAct/BioGRID) [PMID 32296183]; CHIC2 (IntAct/BioGRID) [PMID 32296183]; CHRD (IntAct/BioGRID) [PMID 32296183]; CHRNG (IntAct/BioGRID) [PMID 32296183]; CLDN2 (IntAct/BioGRID) [PMID 32296183]; CNNM3 (IntAct/BioGRID) [PMID 32296183]; CRY2 (IntAct/BioGRID) [PMID 32296183].
KRTAP1-1 interacts with CSF1 (IntAct/BioGRID) [PMID 32296183]; CST2 (IntAct/BioGRID) [PMID 32296183]; CTRC (IntAct/BioGRID) [PMID 32296183]; CTSZ (IntAct/BioGRID) [PMID 32296183]; CYSLTR2 (IntAct/BioGRID) [PMID 32296183]; CYSRT1 (IntAct/BioGRID) [PMID 32296183]; DHRS1 (IntAct/BioGRID) [PMID 32296183]; DMRT3 (IntAct/BioGRID) [PMID 32296183]; DOCK2 (IntAct/BioGRID) [PMID 32296183]; EFNA3 (IntAct/BioGRID) [PMID 32296183]; EMC7 (IntAct/BioGRID) [PMID 32296183]; FAM221A (IntAct/BioGRID) [PMID 32296183]; FAM76B (IntAct/BioGRID) [PMID 32296183]; FAM90A1 (IntAct/BioGRID) [PMID 32296183]; FARS2 (IntAct/BioGRID) [PMID 32296183]; FEZF1 (IntAct/BioGRID) [PMID 32296183]; FKBP1B (IntAct/BioGRID) [PMID 32296183]; FOXD4L3 (IntAct/BioGRID) [PMID 32296183]; FRS3 (IntAct/BioGRID) [PMID 32296183]; FZD10 (IntAct/BioGRID) [PMID 32296183]; GARIN6 (IntAct/BioGRID) [PMID 32296183]; GLP1R (IntAct/BioGRID) [PMID 32296183]; GNE (IntAct/BioGRID) [PMID 32296183]; GRN (IntAct/BioGRID) [PMID 32296183]; GSTP1 (IntAct/BioGRID) [PMID 32296183].
KRTAP1-1 interacts with GUCD1 (IntAct/BioGRID) [PMID 32296183]; HCK (IntAct/BioGRID) [PMID 32296183]; HEY2 (IntAct/BioGRID) [PMID 32296183]; HNF1A (BIND) [PMID 14988562]; HOXA1 (IntAct/BioGRID) [PMID 32296183]; HOXB5 (IntAct/BioGRID) [PMID 32296183]; HOXB9 (IntAct/BioGRID) [PMID 32296183]; HOXC8 (IntAct/BioGRID) [PMID 32296183]; HPCAL1 (IntAct/BioGRID) [PMID 32296183]; HSBP1 (IntAct/BioGRID) [PMID 32296183]; HYAL2 (IntAct/BioGRID) [PMID 32296183]; IFITM2 (BioGRID) [PMID 32296183]; IGSF8 (IntAct/BioGRID) [PMID 32296183]; IL16 (IntAct/BioGRID) [PMID 32296183]; INS (IntAct/BioGRID) [PMID 32296183]; ITGB4 (IntAct/BioGRID) [PMID 32296183]; ITGB5 (IntAct/BioGRID) [PMID 32296183]; JOSD1 (IntAct/BioGRID) [PMID 32296183]; KLHL38 (IntAct/BioGRID) [PMID 32296183]; KLK8 (IntAct/BioGRID) [PMID 32296183]; KRT20 (IntAct/BioGRID) [PMID 32296183]; KRTAP10-1 (BioGRID) [PMID 32296183]; KRTAP10-11 (IntAct/BioGRID) [PMID 32296183]; KRTAP10-8 (IntAct/BioGRID) [PMID 32296183]; KRTAP10-9 (IntAct/BioGRID) [PMID 32296183].
KRTAP1-1 interacts with KRTAP12-1 (IntAct/BioGRID) [PMID 32296183]; KRTAP12-3 (IntAct/BioGRID) [PMID 32296183]; KRTAP13-2 (IntAct/BioGRID) [PMID 32296183]; KRTAP2-3 (BioGRID) [PMID 32296183]; KRTAP2-4 (IntAct/BioGRID) [PMID 32296183]; KRTAP26-1 (IntAct/BioGRID) [PMID 32296183]; KRTAP4-12 (IntAct/BioGRID) [PMID 32296183]; KRTAP4-5 (IntAct/BioGRID) [PMID 32296183]; KRTAP5-11 (IntAct/BioGRID) [PMID 32296183]; KRTAP5-4 (IntAct/BioGRID) [PMID 32296183]; KRTAP5-6 (IntAct/BioGRID) [PMID 32296183]; KRTAP9-2 (IntAct/BioGRID) [PMID 32296183]; KRTAP9-3 (IntAct/BioGRID) [PMID 32296183]; KRTAP9-8 (IntAct/BioGRID) [PMID 32296183]; LCE1A (IntAct/BioGRID) [PMID 32296183]; LCE1E (IntAct/BioGRID) [PMID 32296183]; LCE1F (IntAct/BioGRID) [PMID 32296183]; LCE2B (IntAct/BioGRID) [PMID 32296183]; LCE2C (IntAct/BioGRID) [PMID 32296183]; LCE2D (IntAct/BioGRID) [PMID 32296183]; LCE3B (IntAct/BioGRID) [PMID 32296183]; LCE3C (IntAct/BioGRID) [PMID 32296183]; LCE3D (IntAct/BioGRID) [PMID 32296183]; LCE3E (IntAct/BioGRID) [PMID 32296183]; LCE4A (IntAct/BioGRID) [PMID 32296183].
KRTAP1-1 interacts with LCE5A (IntAct/BioGRID) [PMID 32296183]; LNX1 (IntAct/BioGRID) [PMID 32296183]; LRFN4 (IntAct/BioGRID) [PMID 32296183]; LRRN4 (IntAct/BioGRID) [PMID 32296183]; MAGOHB (IntAct/BioGRID) [PMID 32296183]; MAPKBP1 (IntAct/BioGRID) [PMID 32296183]; MELTF (IntAct/BioGRID) [PMID 32296183]; MGAT5B (BioGRID) [PMID 32296183]; MRGBP (IntAct/BioGRID) [PMID 32296183]; MRPL23 (IntAct/BioGRID) [PMID 32296183]; MT1B (IntAct/BioGRID) [PMID 32296183]; MXD3 (IntAct/BioGRID) [PMID 32296183]; MXI1 (IntAct/BioGRID) [PMID 32296183]; MYOM1 (IntAct/BioGRID) [PMID 32296183]; NECTIN2 (IntAct/BioGRID) [PMID 32296183]; NECTIN3 (IntAct/BioGRID) [PMID 32296183]; NMU (IntAct/BioGRID) [PMID 32296183]; NPDC1 (IntAct/BioGRID) [PMID 32296183]; NR1D2 (IntAct/BioGRID) [PMID 32296183]; NTM (IntAct/BioGRID) [PMID 32296183]; NUBP2 (IntAct/BioGRID) [PMID 32296183]; OLIG3 (IntAct/BioGRID) [PMID 32296183]; ONECUT1 (BIND) [PMID 14988562]; OR14I1 (IntAct/BioGRID) [PMID 32296183]; OTX1 (IntAct/BioGRID) [PMID 32296183].
KRTAP1-1 interacts with P2RX4 (IntAct/BioGRID) [PMID 32296183]; P2RY6 (IntAct/BioGRID) [PMID 32296183]; PCSK5 (IntAct/BioGRID) [PMID 32296183]; PDE9A (IntAct/BioGRID) [PMID 32296183]; PGAP6 (IntAct/BioGRID) [PMID 32296183]; PHLDA1 (BioGRID) [PMID 32296183]; PRKAB2 (IntAct/BioGRID) [PMID 32296183]; PRKAG1 (IntAct/BioGRID) [PMID 32296183]; PRPF31 (IntAct/BioGRID) [PMID 32296183]; PSMA1 (IntAct/BioGRID) [PMID 32296183]; PVR (IntAct/BioGRID) [PMID 32296183]; QPRT (IntAct/BioGRID) [PMID 32296183]; R3HDM2 (IntAct/BioGRID) [PMID 32296183]; REM2 (IntAct/BioGRID) [PMID 32296183]; RNF111 (BioGRID) [PMID 32296183]; RPS19BP1 (IntAct/BioGRID) [PMID 32296183]; RPS28 (IntAct/BioGRID) [PMID 32296183]; RPUSD3 (IntAct/BioGRID) [PMID 32296183]; RTN4RL1 (IntAct/BioGRID) [PMID 32296183]; SCARF1 (IntAct/BioGRID) [PMID 32296183]; SCNM1 (IntAct/BioGRID) [PMID 32296183]; SDC3 (BioGRID) [PMID 32296183]; SEMA3B (IntAct/BioGRID) [PMID 32296183]; SHFL (IntAct/BioGRID) [PMID 32296183]; SLC23A1 (IntAct/BioGRID) [PMID 32296183].
KRTAP1-1 interacts with SLC43A2 (IntAct/BioGRID) [PMID 32296183]; SLC6A20 (IntAct/BioGRID) [PMID 32296183]; SLC7A11 (IntAct/BioGRID) [PMID 32296183]; SLIT1 (IntAct/BioGRID) [PMID 32296183]; SMARCE1 (IntAct/BioGRID) [PMID 32296183]; SMCP (IntAct/BioGRID) [PMID 32296183]; SMOC1 (IntAct/BioGRID) [PMID 32296183]; SNAI1 (IntAct/BioGRID) [PMID 32296183]; SNX18 (IntAct/BioGRID) [PMID 32296183]; SPACA9 (IntAct/BioGRID) [PMID 32296183]; SPRY1 (IntAct/BioGRID) [PMID 32296183]; STK16 (IntAct/BioGRID) [PMID 32296183]; TCEANC (IntAct/BioGRID) [PMID 32296183]; TFAP2D (IntAct/BioGRID) [PMID 32296183]; TGFB1 (IntAct/BioGRID) [PMID 32296183]; TMEM276 (IntAct/BioGRID) [PMID 32296183]; TNP2 (IntAct/BioGRID) [PMID 32296183]; TSFM (IntAct/BioGRID) [PMID 32296183]; VASN (IntAct/BioGRID) [PMID 32296183]; VGLL3 (IntAct/BioGRID) [PMID 32296183]; VSTM4 (IntAct/BioGRID) [PMID 32296183]; WNT11 (IntAct/BioGRID) [PMID 32296183]; ZBTB48 (IntAct/BioGRID) [PMID 32296183]; ZBTB9 (IntAct/BioGRID) [PMID 32296183]; ZDHHC1 (IntAct/BioGRID) [PMID 32296183].
KRTAP1-1 interacts with ZFTRAF1 (BioGRID) [PMID 32296183]; ZNF124 (IntAct/BioGRID) [PMID 32296183]; ZNF330 (IntAct/BioGRID) [PMID 32296183]; ZNF408 (IntAct/BioGRID) [PMID 32296183]; ZNF439 (IntAct/BioGRID) [PMID 32296183]; ZNF440 (IntAct/BioGRID) [PMID 32296183]; ZNF446 (IntAct/BioGRID) [PMID 32296183]; ZNF491 (IntAct/BioGRID) [PMID 32296183]; ZNF497 (IntAct/BioGRID) [PMID 32296183]; ZNF524 (IntAct/BioGRID) [PMID 32296183]; ZNF581 (IntAct/BioGRID) [PMID 32296183]; ZNF587 (IntAct/BioGRID) [PMID 32296183]; ZNF648 (IntAct/BioGRID) [PMID 32296183]; ZNF669 (IntAct/BioGRID) [PMID 32296183]; ZNF696 (IntAct/BioGRID) [PMID 32296183]; ZNF786 (IntAct/BioGRID) [PMID 32296183]; ZNF837 (IntAct/BioGRID) [PMID 32296183].